microRNA set: GAUCAGU
Species: Rattus norvegicus
Database: miEAA, miRBase Seed family mature

microRNAs (1):
rno-miR-465-3p
